# shoot organ boundary specification

Organism: Arabidopsis thaliana
Source: Gene Ontology annotations
Aspect: biological process
Evidence codes: IMP mutant phenotype

The process in which the basal boundary between the stem and both vegetative and reproductive organs are established and maintained.

Genes annotated directly (1):
- ATH1 (homeobox protein ATH1): acts upstream of or within, IMP PMID:18757555

Identifier: GO:0090470
Parent terms: is a formation of plant organ boundary
